Organism: Xenopus laevis
Source: Xenbase phenotype annotations

Genes whose perturbation gives this phenotype (2):
- gdf6.L (growth differentiation factor 6 L homeolog): morpholino injection PMID:17010201
- gdf6.S (growth differentiation factor 6 S homeolog): morpholino injection PMID:17010201

Phenotype: abnormal retinal layer
Abnormality of retinal layer.
Identifier: XPO:0101173
Synonyms: abnormality of retinal layer
